abnormal heart shape
Mus musculus (genes given as human orthologs), Harmonizome dataset MPO Gene-Phenotype Associations

any anomaly in the characteristic surface outline or contour of the heart (Mammalian Phenotype Ontology, MP_0000277)

Link: http://www.informatics.jax.org/searches/Phat.cgi?id=MP:0000277
Set type: phenotype
Association: gene-phenotype associations from phenotyping studies of knockout mice
Measurement: association by various assays depending on phenotype

Genes (17):
ATP2A2, GAA, GJA1, HEXIM1, HEY2, ISL1, MYH10, NF1, NKX2-5, NTRK3, SH3PXD2B, SLC4A1, SPTAN1, TCF21, WT1, XIRP2, ZFPM2
